DrugBank Drug Targets
Organism: Homo sapiens
Source: Harmonizome
Sets of proteins targeted by drugs by manual literature curation

PHOSPHONIC ACID 2-DODECANOYLAMINO-HEXYL ESTER PROPYL ESTER: PLA2G1B
N-methyl-1-(2-thiophen-2-ylphenyl)methanamine: LTA4H
2,6-Dihydroanthra/1,9-Cd/Pyrazol-6-One: MAPK10, MAPK8, MAPK8IP1, TTK
3,5,6,8-Tetramethyl-N-Methyl Phenanthrolinium: METAP2
AC-(D)PHE-PRO-BOROHOMOLYS-OH: F2
2-(6-HYDROXY-1,3-BENZOTHIAZOL-2-YL)-1,3-THIAZOL-4(5H)-ONE: ACSBG1
  A Photinus luciferin that has formula C10H6N2O2S2. (Chemical Entities of Biological Interest Ontology, CHEBI_16792)
6-[N-(4-(Aminomethyl)Phenyl)Carbamyl]-2-Naphthalenecarboxamidine: PLAU
(5s)-5-Iododihydro-2,4(1h,3h)-Pyrimidinedione: DPYD
  An organoiodine compound that has formula C4H5IN2O2. (Chemical Entities of Biological Interest Ontology, CHEBI_43439)
[3-(Dodecanoylamino)Propyl](Hydroxy)Dimethylammonium: SLC25A4
(5S)-2-(cyclooctylamino)-5-methyl-5-propyl-1,3-thiazol-4(5H)-one: HSD11B1
3-({4-[(1E)-3-morpholin-4-yl-3-oxoprop-1-en-1-yl]-2,3-bis(trifluoromethyl)phenyl}sulfanyl)aniline: ITGAL
1-Methoxy-2-[2-(2-Methoxy-Ethoxy]-Ethane: FYN, PFN2, PPIF
S-(Methylmercury)-L-Cysteine: EFL1, SLC7A5, SLC7A8
Ethyl biscoumacetate: GLUL
2-(5-CHLORO-2-THIENYL)-N-{(3S)-1-[(1S)-1-METHYL-2-MORPHOLIN-4-YL-2-OXOETHYL]-2-OXOPYRROLIDIN-3-YL}ETHANESULFONAMIDE: F10, F2
9-HYDROXY-6-(3-HYDROXYPROPYL)-4-(2-METHOXYPHENYL)PYRROLO[3,4-C]CARBAZOLE-1,3(2H,6H)-DIONE: WEE1
4-(1-methyl-1-phenylethyl)phenol: ESRRG
4-(2-HYDROXYBENZYLAMINO)-N-(3-(4-FLUOROPHENOXY)PHENYL)PIPERIDINE-1-SULFONAMIDE: MAPK14
4-{4-[3-(2,4-DICHLORO-BENZOYL)-UREIDO]-2,3-DIMETHYL-PHENOXY}-BUTYRIC ACID: PYGM
4-[5-(4-FLUORO-PHENYL)-2-(4-METHANESULFINYL-PHENYL)-3H-IMIDAZOL-4-YL]-PYRIDINE: MAPK1, MAPK14
5-[(3R)-3-(5-methoxy-4'-methylbiphenyl-3-yl)but-1-yn-1-yl]-6-methylpyrimidine-2,4-diamine: DHFR
Hydroxyurea: RRM1
  A member of the class of ureas that is urea in which one of the hydrogens is replaced by a hydroxy group. An antineoplastic used in the treatment of chronic myeloid leukaemia as well as for sickle-cell disease. (Chemical Entities of Biological Interest Ontology, CHEBI_44423)
N-METHYL O-NITROPHENYL AMINOETHYLDIPHOSPHATE BERYLLIUM TRIFLUORIDE: MYH14
2,4-Diamino-6-[N-(2',5'-Dimethoxybenzyl)-N-Methylamino]Quinazoline: DHFR
1,3-CYCLOHEXANEDIOL, 4-METHYLENE-5-[(2E)-[(1S,3AS,7AS)-OCTAHYDRO-1-(5-HYDROXY-5-METHYL-1,3-HEXADIYNYL)-7A-METHYL-4H-INDEN-4-YLIDENE]ETHYLIDENE]-, (1R,3S,5Z): NCOA1, VDR
N~6~-cyclohexyl-N~2~-(4-morpholin-4-ylphenyl)-9H-purine-2,6-diamine: AURKB, INCENP
  A member of the class of purines that is 9H-purine in which the hydrogens at positions 2 and 6 are replaced by a [4-(morpholin-4-yl)phenyl]nitrilo group and a cyclohexylamino group, respectively. (Chemical Entities of Biological Interest Ontology, CHEBI_70723)
N-Octane: GLTP, PRKACA
N-(3-Propylcarbamoyloxirane-2-Carbonyl)-Isoleucyl-Proline: CTSB
2,2,5,5-TETRAMETHYL-3-(SULFANYLMETHYL)-2,5-DIHYDRO-1H-PYRROL-1-OL: CEACAM5, EIF4E
1-(3-bromophenyl)-7-chloro-6-methoxy-3,4-dihydroisoquinoline: MAPK10
